Gene list: ERYTHEMA NODOSUM IN INFLAMMATORY BOWEL DISEASE
Species: Homo sapiens
Database: Enrichr library GWAS Catalog 2025
Set type: genes mapped to variants associated with a trait
Resource: https://www.ebi.ac.uk/gwas

Genes (9):
ARF6, CD207, CLEC4F, FOXQ1, MCEE, MYL4, NAGK, SOS2, VCPKMT
